Organism: Homo sapiens
Source: Enrichr library Rummagene kinases
Set type: gene sets mined from supplementary tables of open-access papers
Resource: https://rummagene.com/

Genes (296):
ABCC1 ACOT11 ADAM15 ADAM17 ADD3 ADGRE2 ADGRE5 AFMID AGO4 AGTRAP AKAP10 AKIRIN2 ALG13 ALS2 AMBRA1 ANAPC5 ANKDD1A ANKRD27 ANKRD28 ANPEP AP2A2 APOLD1 ARHGAP25 ARHGAP26 ARHGAP30
ARRDC5 ATF7IP2 ATG7 ATP11A ATP2C1 ATP8B4 ATR AUTS2 BLVRB BMP2K BRIP1 CA5B CAMK1D CASP2 CCDC125 CD247 CDA CDK10 CENPC CERS4 CHKA CHST12 CIITA CLASP2 CLIP2
CLIP4 CNST CPPED1 CPT1A CTSB CYRIB DAGLB DDB2 DENND10 DENND10P1 DEXI DHFR DHFR2 DHTKD1 DIAPH1 DMTF1 DNAJC1 DNAJC5 DNM1 DOCK5 DPEP2 DPY19L2 DPY19L2P1 DPY19L2P2 DRC8
DSN1 DTWD2 EMB EMID1 EML2 EXOSC2 FADS2 FAM228B FBXO42 FCHO1 FCHSD2 FGR FHIT FLT3 FNBP1 FNDC3B FOXK1 FOXP1 GALNS GAS7 GBGT1 GCLC GCNT1 GFI1 GPATCH2L
GPCPD1 GPI GPR132 GRK3 GYPC HCK HIP1 HIPK3 HLA-DOA HOOK3 IBTK IGF2BP2 IL17RA ILF3 INPP4A IQGAP2 IQSEC1 ITGA6 ITGAE ITGAX KAT6A KDM2A KIF13A KIFC1 KLHL18
KSR1 LCP2 LDLRAD4 LITAF LYST MAFK MAN2A2 MAP2K1 MCTP1 MCU MED15 MEF2A MEF2C MEF2D MEGF9 MFSD2A MKNK1 MPO MSI2 MSRB3 MYO1F MYO9B NAAA NCAPG2 NCLN
NDFIP1 NEIL1 NEK6 NFAM1 NFATC2IP NFATC3 NFKBID NIBAN1 NLRC3 NLRP1 NLRP3 NR6A1 NSD1 OSBPL5 OSCAR P2RX1 PACS1 PBX3 PDE5A PDE8A PDXK PGGT1B PGPEP1 PHTF1 PKD2
PLCB1 PLCD4 PLXDC2 PLXNC1 PNPLA7 POLR2D PPM1K PRDM2 PRKAR2A PRKCB PTPN22 PTPRJ RAB11FIP1 RAB11FIP4 RAB2B RABGEF1 RAP1GAP2 RAPGEF1 RASGRP2 RASSF2 RCBTB1 RCBTB2 RNASEH2B RNF135 RNF149
RNF220 RNF24 RPS9 RPUSD4 RUFY1 S100Z SAMHD1 SEL1L3 SERINC5 SFI1 SFXN2 SLC11A2 SLC12A6 SLC16A5 SLC25A16 SLC25A43 SLC2A14 SLC2A3 SLC39A11 SLC9A7 SLCO3A1 SLFN12 SLFN12L SMYD3 SMYD4
SOAT1 SPC24 SPECC1 SPI1 SPIDR SPN SPNS3 SPRYD4 SPTLC2 SRPK2 SSBP2 SSH2 ST3GAL4 ST8SIA6 STAT5B STIM1 STRBP TAOK3 TBXAS1 TCF3 TCF7L2 TEC TEP1 TFB1M TFDP2
THEMIS2 TIA1 TM7SF3 TMEM120B TMEM156 TMEM44 TMTC2 TNRC6B TPM4 TRMT13 TTLL3 TUBA3C TUBA3D TXK UBASH3B USP4 USP48 WARS1 WDFY2 WDR6 WDR88 WDR90 WWOX XAF1 YPEL1
ZBED4 ZER1 ZFP14 ZMYM1 ZMYM5 ZMYND8 ZNF107 ZNF208 ZNF493 ZNF496 ZNF600 ZNF609 ZNF710 ZNF729 ZNF8 ZNF880 ZNF91 ZNF99 ZSCAN30 ZSWIM6 ZSWIM7

Set: PMC9713371-mmc4.xlsx-Table S3e-AAK1 AAK1
Study: PMC9713371
